Organism: Mus musculus
Source: miEAA, NPInter mature

microRNAs (15):
- mmu-miR-181a-5p
- mmu-miR-181c-5p
- mmu-miR-182-5p
- mmu-miR-185-5p
- mmu-miR-191-3p
- mmu-miR-323-3p
- mmu-miR-3470b
- mmu-miR-3473a
- mmu-miR-362-3p
- mmu-miR-421-3p
- mmu-miR-539-3p
- mmu-miR-680
- mmu-miR-878-3p
- mmu-miR-882
- mmu-miR-96-5p

microRNA set: Gga2
